Set: hyperglycinemia
Species: Homo sapiens
Database: Harmonizome dataset HPO Gene-Disease Associations
Description: An elevated concentration of glycine in the blood. (Human Phenotype Ontology, HP_0002154)
Link: http://compbio.charite.de/hpoweb/showterm?id=HP:0002154
Set type: phenotype
Association: gene-phenotype associations by mapping disease genes to disease phenotypes
Measurement: association by data aggregation

Genes (9):
AMT, GCSH, GLDC, GLYCTK, MMAA, MMAB, MMUT, PCCA, PCCB
